Disease: Gastro-Enteropancreatic Neuroendocrine Tumor
Species: Homo sapiens
Database: Rat Genome Database disease ontology annotations
Identifier: DOID:9005936
Synonyms: Gastroenteropancreatic neuroendocrine tumor
Parent terms: is a neuroendocrine tumor; is a pancreatic cancer; is a Stomach Neoplasms; is a Intestinal Neoplasms
Evidence codes: EXP inferred from experiment; IEP expression pattern

Genes annotated directly (19):
- ATM (ATM serine/threonine kinase): disease progression, IEP PMID:22485171
- ATRX (ATRX chromatin remodeler): severity, IEP PMID:26026117
- CD53 (CD53 molecule): EXP from CTD PMID:29915428
- CD86 (CD86 molecule): EXP from CTD PMID:29915428
- CIITA (class II major histocompatibility complex transactivator): EXP from CTD PMID:29915428
- CXCR4 (C-X-C motif chemokine receptor 4): severity, IEP PMID:26259237
- DAXX (death domain associated protein): severity, IEP PMID:26026117
- EOMES (eomesodermin): EXP from CTD PMID:29915428
- GATA3 (GATA binding protein 3): EXP from CTD PMID:29915428
- GFI1 (growth factor independent 1 transcriptional repressor): EXP from CTD PMID:29915428
- IKZF1 (IKAROS family zinc finger 1): EXP from CTD PMID:29915428
- IKZF3 (IKAROS family zinc finger 3): EXP from CTD PMID:29915428
- IL10 (interleukin 10): EXP from CTD PMID:29915428
- IL2RB (interleukin 2 receptor subunit beta): EXP from CTD PMID:29915428
- NOTCH2 (notch receptor 2): EXP from CTD PMID:29915428
- POU2F2 (POU class 2 homeobox 2): EXP from CTD PMID:29915428
- PTPRC (protein tyrosine phosphatase receptor type C): EXP from CTD PMID:29915428
- RUNX3 (RUNX family transcription factor 3): EXP from CTD PMID:29915428
- SERPINA1 (serpin family A member 1): EXP from CTD PMID:29915428
